microRNA set: Fkbp1a
Species: Mus musculus
Database: miEAA, miRTarBase mature

microRNAs (2):
- mmu-miR-181a-5p
- mmu-miR-26a-5p
